normal cellular cardiolipin level
Schizosaccharomyces pombe, PomBase single-locus phenotype annotations

A cell phenotype observed in the vegetative growth phase of the life cycle in which the amount of cardiolipin measured in a cell is normal (i.e. indistinguishable from wild type).

Identifier: FYPO:0005590
Synonyms: normal cellular cardiolipin level during vegetative growth
Parent terms: is a normal level of substance in cell during vegetative growth
Child terms with annotated genes: normal mitochondrial membrane cardiolipin level (1)

Genes whose perturbation gives this phenotype (1):
- mga2 (IPT/TIG ankyrin repeat-containing transcription regulator): mga2delta (deletion, Substance quantification) PMID:27053105; mga2delta (deletion, Substance quantification) PMID:42562571

Further genes annotated to more specific terms (1):
- mdm31 (protein Mdm31)
